multivesicular body assembly
Saccharomyces cerevisiae S288C, Gene Ontology annotations

The aggregation, arrangement and bonding together of a set of components to form a multivesicular body, a type of late endosome in which regions of the limiting endosomal membrane invaginate to form internal vesicles; membrane proteins that enter the internal vesicles are sequestered from the cytoplasm.

Identifier: GO:0036258
Synonyms: multivesicular body biogenesis; MVB biogenesis; MVB formation
Parent terms: is a multivesicular body organization; is a organelle assembly
Aspect: biological process
Evidence codes: IGI genetic interaction; IMP mutant phenotype

Genes annotated directly (5):
- YPT52 (Rab family GTPase YPT52): involved in, IGI with VPS21 PMID:22748138
- VPS13 (membrane morphogenesis protein VPS13): acts upstream of or within, IGI with VPS4 PMID:40047640
- VPS4 (AAA family ATPase VPS4): involved in, IMP PMID:16505166
- ANY1 (Any1p): involved in, IGI with VPS4 PMID:40047640
- VPS21 (Rab family GTPase VPS21): involved in, IGI with YPT52 PMID:22748138

Complexes and other annotated entities (1):
- VPS4 complex: involved in, IMP PMID:16505166
